GO term: positive regulation of glial cell differentiation
Species: Homo sapiens
Database: Gene Ontology annotations
Description: Any process that activates or increases the frequency, rate or extent of glia cell differentiation.
Identifier: GO:0045687
Synonyms: positive regulation of glia cell differentiation; positive regulation of neuroglia differentiation; up regulation of glial cell differentiation; up-regulation of glial cell differentiation; upregulation of glial cell differentiation
Parent terms: is a positive regulation of gliogenesis; is a regulation of glial cell differentiation
Regulates: positively regulates glial cell differentiation
Child terms with annotated genes: positive regulation of microglia differentiation (1); positive regulation of Schwann cell differentiation (2); positive regulation of astrocyte differentiation (10); positive regulation of oligodendrocyte differentiation (14)
Aspect: biological process
Evidence codes: IEA electronic annotation

Genes annotated directly (3):
- SPINT1 (serine peptidase inhibitor, Kunitz type 1): involved in, IEA
- HES1 (hes family bHLH transcription factor 1): involved in, IEA
- NOTCH1 (notch receptor 1): involved in, IEA

Further genes annotated to more specific terms (25):
BIN1 BMP2 CLCF1 CLCN2 CXCR4 DAG1 DICER1 EGR2 ID2 IL34 MAG MDK MIR142 MYRF PRMT5 PTN PTPRZ1 QKI SERPINE2 TENM4 TGFB1 TNFRSF1B TTBK1 ZNF365 ZNF488
